Organism: Homo sapiens
Source: Probes & Drugs

Targets (12):
- ALDH1A1 (aldehyde dehydrogenase 1 family member A1): biochemical pActivity 4.4
- CYP1A2 (cytochrome P450 family 1 subfamily A member 2): biochemical pActivity 4.8
- CYP3A4 (cytochrome P450 family 3 subfamily A member 4): biochemical pActivity 4.85
- HPGD (15-hydroxyprostaglandin dehydrogenase): biochemical pActivity 4.5
- HSD17B10 (hydroxysteroid 17-beta dehydrogenase 10): biochemical pActivity 4.6
- IMPDH1 (inosine monophosphate dehydrogenase 1): inhibitor; biochemical pActivity 7.7
- IMPDH2 (inosine monophosphate dehydrogenase 2): inhibitor; biochemical pActivity 7.7
- KDM4E (lysine demethylase 4E): biochemical pActivity 4.55
- LEF: biochemical pActivity 5.9
- LMNA (lamin A/C): biochemical pActivity 6.52
- SMN1 (survival of motor neuron 1, telomeric): biochemical pActivity 6.45
- UGT2B7 (UDP glucuronosyltransferase family 2 member B7): biochemical pActivity 5.76

Compound: MYCOPHENOLIC ACID
